Set: Fetal Development-L1-Unipolar Brush Cells
Species: Homo sapiens
Database: Enrichr library Azimuth 2023
Set type: marker genes of a cell type
Resource: https://azimuth.hubmapconsortium.org/

Genes (9):
PCDH9 LRP1B NLGN1 ADGRL3 GRIA2 UNC5C STXBP5L NRXN1 CCSER1
